Organism: Homo sapiens
Source: miEAA, miRTarBase mature

microRNAs (13):
hsa-miR-214-3p hsa-miR-223-5p hsa-miR-3619-5p hsa-miR-3659 hsa-miR-4530 hsa-miR-4658 hsa-miR-4722-5p hsa-miR-4768-3p hsa-miR-574-5p hsa-miR-6165 hsa-miR-6790-5p hsa-miR-6867-5p hsa-miR-761

microRNA set: LRTM2
